patterned macular dystrophy 3
Danio rerio, Alliance of Genome Resources disease annotations

A patterned macular dystrophy characterized by a 'dry desert land' pattern of the fundus, involving the posterior pole initially and progressing from the temporal fovea to the periphery of the retina developing in the fourth or fifth decade of life that has material basis in heterozygous mutation in the MAPKAPK3 gene on chromosome 3p21.

Identifier: DOID:0060865
Synonyms: MAPKAPK3-RELATED CONDITION; MARTINIQUE CRINKLED RETINAL PIGMENT EPITHELIOPATHY; MDPT3
Parent terms: is a patterned macular dystrophy
Evidence codes: IEA electronic annotation

Associated genes (1):
- mapkapk3 (MAPK activated protein kinase 3): implicated via orthology, IEA based on MAPKAPK3 (Hsa)
